French Canadian Leigh disease
Homo sapiens, Alliance of Genome Resources disease annotations

A cytochrome-c oxidase deficiency disease characterized by metabolic and/or neurological crises, chronic hyperlactataemia, hypotonia, ataxia, mild facial dysmorphism, delayed development and development of lesions in the brainstem and basal ganglia that has material basis in homozygous or compound heterozygous mutations in LRPPRC on 2p21.

Identifier: DOID:0111180
Synonyms: CONGENITAL LACTIC ACIDOSIS, SAGUENAY-LAC-SAINT-JEAN TYPE; Cox deficiency, French Canadian type; COX deficiency, Saguenay Lac Saint Jean type; cytochrome c oxidase deficiency, French Canadian type; Leigh syndrome, French Canadian type; Leigh syndrome, Saguenay Lac Saint Jean type
Parent terms: is a Leigh disease
Evidence codes: IAGP association of genotype and phenotype; IEA electronic annotation

Associated genes (1):
- LRPPRC (leucine rich pentatricopeptide repeat containing): implicated via orthology, IEA based on Lrpprc2 (Dme), lrpprc (Dre) | implicated, IAGP
